Organism: Homo sapiens
Source: Probes & Drugs

Targets (6):
- MEN1 (menin 1): biochemical pActivity 4.5
- KMT2A (lysine methyltransferase 2A): biochemical pActivity 4.5
- FFP: biochemical pActivity 4.3
- ALDH1A1 (aldehyde dehydrogenase 1 family member A1): biochemical pActivity 4.45
- IMPA1 (inositol monophosphatase 1): biochemical pActivity 4.55
- KDM4E (lysine demethylase 4E): biochemical pActivity 4.6

Compound: PD228863
